Organism: Homo sapiens
Source: Rat Genome Database disease ontology annotations
Further genes annotated only to more specific terms: 323
Evidence codes: EXP inferred from experiment; IAGP association of genotype and phenotype; ISO sequence orthology

Genes annotated directly (24):
- ACAN (aggrecan): ISO PMID:9192671
- ANK2 (ankyrin 2): IAGP from ClinVar PMID:25741868
- DES (desmin): IAGP from ClinVar PMID:25741868
- DNA2 (DNA replication helicase/nuclease 2): IAGP from ClinVar PMID:25741868
- DNM2 (dynamin 2): IAGP from ClinVar PMID:17636067; IAGP from ClinVar PMID:25741868
- DOK7 (docking protein 7): IAGP from ClinVar PMID:16917026
- ERCC4 (ERCC excision repair 4, endonuclease catalytic subunit): IAGP from ClinVar PMID:20221251
- FGA (fibrinogen alpha chain): IAGP from ClinVar PMID:25741868
- GLS (glutaminase): IAGP from ClinVar PMID:25741868
- HNRNPDL (heterogeneous nuclear ribonucleoprotein D like): IAGP from ClinVar PMID:25741868
- IGHMBP2 (immunoglobulin mu DNA binding protein 2): IAGP from ClinVar PMID:23566544
- JAG1 (jagged canonical Notch ligand 1): IAGP from ClinVar PMID:25741868
- KIF1A (kinesin family member 1A): IAGP from ClinVar PMID:25741868
- MED13 (mediator complex subunit 13): IAGP from ClinVar
- MPZ (myelin protein zero): IAGP from ClinVar PMID:25741868
- MT-ND1 (mitochondrially encoded NADH dehydrogenase 1): IAGP from ClinVar PMID:23246842
- NUDT2 (nudix hydrolase 2): IAGP from ClinVar PMID:25741868
- PLA2G6 (phospholipase A2 group VI): IAGP from ClinVar PMID:18414213
- SACS (sacsin molecular chaperone): IAGP from ClinVar PMID:20488193
- SETX (senataxin): IAGP from ClinVar PMID:25741868
- SH3TC2 (SH3 domain and tetratricopeptide repeats 2): IAGP from ClinVar PMID:25741868
- SIL1 (SIL1 nucleotide exchange factor): EXP from CTD; IAGP from OMIM
- SPG7 (SPG7 matrix AAA peptidase subunit, paraplegin): IAGP from ClinVar PMID:16534102
- SQSTM1 (sequestosome 1): IAGP from ClinVar PMID:25741868

Disease: primary cerebellar degeneration
A heterogenous group of degenerative syndromes marked by progressive cerebellar dysfunction either in isolation or combined with other neurologic manifestations. Sporadic and inherited subtypes occur. Inheritance patterns include autosomal dominant, autosomal recessive, and X-linked.
Identifier: DOID:9277
Synonyms: corticostriatal spinal degeneration; corticostriatal-spinal degenerations; Early Onset Cerebellar Ataxia; Familial Spinocerebellar Degeneration; familial spinocerebellar degenerations; Hereditary Spinocerebellar Degeneration
Parent terms: is a neurodegenerative disease; is a cerebellar disease; is a spinal cord disease; is a Nervous System Heredodegenerative Disorders
Child terms with annotated genes: infantile cerebellar-retinal degeneration (2); neurodevelopmental disorder with cerebellar atrophy and motor dysfunction (1); cerebellar atrophy, developmental delay, and seizures (1); cerebellar atrophy with seizures and variable developmental delay (2); autosomal recessive spinocerebellar ataxia 2 (1); autosomal recessive spinocerebellar ataxia 19 (1); Galloway-Mowat syndrome (12); cerebellar atrophy, visual impairment, and psychomotor retardation (1); Friedreich ataxia (3); olivopontocerebellar atrophy (21); Spinocerebellar Ataxias (307); Neurodevelopmental Disorder with Microcephaly, Cerebral Atrophy, and Visual Impairment (1); NEURODEVELOPMENTAL DISORDER WITH CEREBELLAR ATROPHY AND WITH OR WITHOUT SEIZURES (3)
